Organism: Homo sapiens
Source: ChEA3 tissue library, innate immunity
Content: genes co-expressed with the factor in samples of this tissue

Co-expressed genes (300):
ZBTB21, ROCK1, MAP3K2, NUFIP2, ACAP2, DOCK11, SPOPL, MTMR6, ZFYVE16, MANEA, DPP8, AP1AR, EEA1, PPIP5K2, ZNF800, ARFGEF2, UHMK1, AP4E1, SOS2, SP3, STRN, HECTD1, FAM13B, TOPORS, OSBPL11,
DMXL1, PRMT9, SEC24B, FGD4, IQGAP1, OSBPL8, TRAM1, AQR, THAP12, EIF2AK4, CCDC88A, EEIG2, AFTPH, CNOT6L, HERC3, DENND4C, ACER3, WASHC5, PDXDC1, SEL1L, NEK7, VPS50, SYNJ1, NIN, ZFP3,
CD46, AKAP13, ATP11B, MOB1A, BNIP2, PTPN22, MED23, BTBD1, ATP10D, ADAM10, SCAF11, AHNAK, LRRFIP1, AC024560.3, RANBP2, PRKD3, BICD2, HACD2, CCSAP, FGD6, GABPA, FCHO2, GNA13, GPRIN3, EFR3A,
TRAPPC11, CRYBG3, CLIP4, CTD-2331H12.8, TRAPPC8, FOXN3, TACC1, ELF1, SNX30, WDR7, ZDHHC20, PTPRC, DHX29, CD164, SOX15, RAPGEF6, KDM4C, ATM, WAPL, MAPK1, SNX14, TPP2, MLLT10, DDI2, ATP7A,
USP32, SYK, AGPS, TMEM168, WASHC4, TMED7, DOP1B, ZNF736, MAN2A1, SGK1, ZNF106, FAM91A1, LRRC37A15P, KIF16B, ZNF81, MBNL1, TGOLN2, USP16, JMJD1C, ZMYM6, MOSPD2, STT3B, BIRC6, VPS13C, UBR2,
PTPRE, CCDC39, CNTRL, DYRK2, BLTP3B, G2E3, UTRN, SLC38A2, DNAJC13, CACUL1, ZBTB34, SLC25A46, ASXL2, LUZP1, CAPN7, TRPM7, MTMR10, REEP3, PIKFYVE, GPATCH2L, SNX13, NECAP1, ARFGEF1, POLK, GNPTAB,
EFCAB14, ADO, RNFT1, BKGD, ZZEF1, RBL2, MBNL3, MBNL2, SF3B1, THUMPD1, SLC30A5, ZFP91, VPS54, PBRM1, PAG1, TM9SF2, MAN1A1, RALGAPA1, HEATR5A, MITF, TDRD6, RAB11FIP1, GPCPD1, FAR1, MED12L,
OTULIN, LNX2, RGPD8, HEATR5B, CUL2, FBXO33, ITPR2, LTN1, UBXN4, ABHD2, ANKRD13A, UBQLN1, TMEM161B, ITCH, ZNF491, ACAD8, CDC5L, TMED5, ZCCHC4, MSL2, ERAP1, KRT8P46, CHM, DBR1, UBR3,
DOCK2, ARL15, PPFIA1, SPTLC1, DDX5, SPTY2D1, PAPOLA, AHI1, ARHGAP18, MCM9, PPP4R3B, ACTR3, KLHL2, GAS2L3, MBOAT1, HLA-DMB, AC013264.1, ZNF831, HPS3, CCDC91, RNF111, ITPR1, DPYD, AC092835.2, CERT1,
DMXL2, PEX1, TRAPPC10, PDXDC2P, RGL4, FKBP15, LRRC37A17P, PRORP, UBE4A, USO1, PHF20L1, NCKAP1L, LPP, SLC35A5, PPP1R12A, HIPK3, PIK3C2A, CHD1, AKAP10, ATOSA, MCPH1, UBE2W, UBN1, POGK, ATP6V1A,
GNAQ, SKIC3, PIGCP1, GCC2, CLCN5, LNPEP, CPEB4, DOCK8, MTMR12, OXR1, LTA4H, SMARCAD1, PDPK1, NR3C1, PLEKHG4, TGFBR2, ALDH9A1, RECQL, GALNT1, AL109923.1, SNAP23, DLG1, RP11-1277A3.2, BHLHE40, MON2,
ZNF407, FIG4, CAB39, MTDH, RBPJ, EFCAB13, ZZZ3, SCYL2, HECA, AC090094.1, CDC50A, SHTN1, UBE3B, RAB11FIP2, MTOR, CDKN2AIP, ZBTB33, MIS18BP1, LMBRD2, PRKX, MBP, B3GNT5, LRRC37A4P, EVI5, TBC1D23

Transcription factor: ZBTB1 (zinc finger and BTB domain containing 1)
